# Central amygdalar nucleus, capsular part

Organism: Mus musculus
Source: Enrichr library Allen Brain Atlas
Set type: genes expressed above or below the brain average in a brain structure
Resource: http://www.brain-map.org/

Up-regulated or higher (433):
Gemin4, Exoc7, Ngb, Phc1, C19ORF43, Krt23, Shpk, Nme4, Elk3, Rxrg, Alkbh8, Gpr17, Sox8, Nucb2, Prph2, Prph, Ets2, Spink8, Otop3, Npc2, Gap43, Mrgprx2, Ptpdc1, Mest, Rps6ka2, FCGR1A,
Eif2ak3, Mindy4, Ikzf3, Hoxb8, C5ORF52, L2hgdh, Ovgp1, Ptger4, Kif23, Fbxo46, Crtc2, Bcorl1, Exd1, Fhl1, Rsph4a, Pdyn, Il4ra, Tacr1, Stoml2, Snrnp27, Yme1l1, Ilkap, Map2k1, Ssr3, Trp53i11,
LOC102723545, Cpsf3, Ltn1, Actl6b, Prlr, Irak4, Peg10, Nudcd3, Xpo7, Lbr, Rprd1a, Nxph2, Emx2, Pex5, Siglecg, Gpr171, Metap1d, Diablo, Aup1, Ptprc, Tceal9, Csrnp2, Pak3, Meaf6, Mrps5,
Polr2k, Adgra2, Lime1, Dlx6, Fbxl16, Nat14, Col25a1, Esyt3, Lancl2, Spg21, Dab2ip, Hinfp, Otulinl, C10ORF90, Slco2b1, Col7a1, Otor, Ncf1, Tac2, Ror1, Plxna2, Rgs9, C11ORF97, Lamb3, Tsnax,
Clu, Col6a1, Fzd10, Ephx2, Cckbr, Chmp1b, Camk1g, Tmem35a, Trpc4ap, Fgf14, Sh3bp1, Htr7, Dhx34, Aacs, Cnih3, Ino80, Hook1, Crhr2, Nt5e, Tecta, Twist1, Tmprss7, Lmo7, Rhbdd1, Kazn,
Gal3st1, Irx6, Kl, Tpmt, Ltv1, Ric8b, Filip1, Mertk, Dnajc24, Bpifb3, Nras, Ecel1, Ap2m1, Nts, Ptdss2, F5, Arhgef16, Tmem120b, Calml4, Dpy19l3, Il20, Gjd4, Pcdh19, Il1b, Uqcrc2,
Riok3, Tekt4, Mpzl1, Polk, Neo1, Catsperb, Tomm70a, Stim1, Rcn1, C15ORF39, Gata3, Rasgrp2, Ilf2, Cdc42ep3, Cd6, Gnpat, Slc30a7, Kcnh6, Spata13, Selplg, Klf5, Pabpn1l, Bmp3, Npy2r, Cfap65,
Dkc1, Cd68, Mxd4, Mrpl1, Armc9, Camk2d, Arpc5, DEFB116, Egln2, Tmem9, Hgf, Nr2f1, Psme1, Gdf1, Acss3, Pigm, Gps2, Eef1e1, Brip1, Cetn2, St14, Odad3, Slc25a22, Adora2a, Xpr1,
Elfn1, Aqp1, Mms19, SLC22A24, Plscr3, Pnmt, Stac2, Stk26, Tmem11, Tnc, Necab1, Zfp473, Arx, Nfyb, Pnoc, P2ry12, Blcap, Pemt, C5ORF42, Adcy6, Vps54, Fcer2a, Abcb10, Grm8, Pgbd1,
Gabrb1, Fam110c, Col9a3, Arhgap19, AMELY, Lpcat3, Qtrt1, Htr1b, Rarb, Apln, Snai2, Adcy5, Dpf1, Drd2, Pnck, Polr3c, Acaa2, Pcgf1, Smarcd3, Lag3, Kctd11, Lcmt1, Tle3, Wtip, Tekt3,
Rhbdd2, Npat, Cep55, Bcl3, Drd1, Gabra2, Slc25a26, Thoc3, Cep70, Gas2l3, Prr3, Exosc2, Mef2a, Pla2g5, Rps6ka5, Rgs17, Traip, Hdhd5, Gnal, Gpr83, Gpc3, Spata6, Spc24, C1ORF86, RNASET2,
Rps19, Araf, Wfs1, Epcam, Sbds, F13a1, Dock10, Cd209a, Pbx3, Sorbs2, Slc15a1, Rbsn, Thbs3, Helb, Gpr101, Bcl2l2, C11ORF96, Rgs2, Fgf1, Slc22a14, Mphosph6, Pde9a, Akap1, E2f3, MGC50722,
Cpne5, Noc2l, Tomm6, Actg1, Myh11, Bnc1, Mbtd1, Or11h6, Cd28, Npl, Abl1, Bdkrb2, Opn1sw, Casp6, Slc5a3, Ulbp1, Sh2d5, Psph, Xrcc6, Glt8d1, Kptn, Gcm2, Csf3r, Ptx3, Gpr88,
Sesn3, Gnai2, Kcnip2, Rrs1, Pla2g15, Scn11a, Nr2f6, Lypd1, Gmip, Lrtm1, Erlin1, Abca8b, ZNF613, Rgl1, C1ORF123, Insyn2a, Gstz1, Fyco1, Gad2, Eif2b2, Drp2, Fbxl6, Rpl21, Slk, Pde10a,
Bst1, Pth2r, Mnx1, Fndc3a, Ing4, Chchd6, Doc2b, Mdp1, Runx3, Chl1, Tmem237, ZNF726, Scn5a, C3ORF14, Vcam1, Cdh4, Six3, Nagk, Cpne2, Pard3, Efs, Cpa3, Caskin1, Tmem39b, Kctd18,
Nfu1, Cntn3, Cdo1, Arhgap1, Tceal5, Mef2b, Smagp, Cyb5b, Acy1, Scml4, Blnk, Traf1, Klf8, Clip4, Ankfn1, Zfp560, Tmem138, Ptpru, Cryzl1, Ddx27, Acvr2a, Vldlr, Zfp92, Prkar2b, Prg2,
Eps8l1, Hap1, Lpar3, Macrod2, Rdh5, KIAA2022, Necab2, Txndc5, Ttr, Arhgef7, Zfp830, CDK11A, Folr1, Cdkn2c, Foxo3, Erlec1, Pax6, Slc52a2, N4bp2l2, Wls, Man1a, Otof, Ssbp2, Efna1, Penk,
Klk9, Il13ra2, Prkacb, Tgm6, Wfdc2, ISY1-RAB43, Ascc2

Down-regulated or lower (462):
Dennd4b Irx4 Pcbd2 Ints4 Sox15 Vwde Lars2 Suox Prdx4 Dtwd2 Pmp22 Gstm2 Chrna3 Krt81 Unc13c Nrg4 Utf1 CXORF23 Or10v1 Traf5 Smc1a Grhl2 Ufc1 Taf9b Ppp4c
Scand1 Nfatc1 Tomm40l SIAH1 Pip5kl1 Akap12 Phospho1 Zfp1 Zcchc17 Itga2 Ddx11 Slc5a8 Mab21l2 Lrp2bp Tpra1 Rnf166 Lrrc8c Epgn Scrt2 Thrsp UGT2B28 Anxa5 C1ORF52 Prpsap2 D2hgdh
Hepacam2 Chtf18 Sfr1 Arhgef10l Tspan6 C9orf72 Adcy7 C6ORF120 Tmf1 Trim56 C17ORF74 Slc7a6os Plscr5 Lgsn ERVFRD-1 Il15ra Pom121l2 Suclg2 Lctl Nubp2 Psmb2 Ltc4s Lrig3 Lipi ZNF790
Actl7b Tmem171 Phf20 ZNF251 Invs Dlx5 Cited1 Tnfrsf14 Ncf4 Snx19 Zfp750 Ghdc Poldip2 Ttf2 Gpr179 Insl6 Angpt4 Sec24b Pex13 Emp3 Kcnh8 Ubqlnl Osbpl1a Mettl5 Hck
Psen2 Crlf2 Ahcyl2 Crbn Mid1 Plcb4 Cdc50b LOC390937 Decr1 Zc4h2 Klkb1 Utp3 Riok1 Zfp608 Usp39 Rad17 Cdca4 Zbtb25 Hoxa10 B4galnt2 Magea10 Urod Gpr65 Smc6 Gtpbp8
Ms4a7 Dscam Susd3 St18 Ociad1 Zfp143 LOC101929469 Ccl17 Pcyox1l Rab39b Veph1 Lamtor3 Pdcl3 Sfn Slc20a2 LOC100507656 Letm2 Rttn Fbxo32 Clcn7 Slc61a1 Gsr Trmt11 Sufu Zan
Nup54 Peli2 Zfand2a Ptafr H1f3 Zfp263 Ngrn Mob3b Larp4 Elof1 Nr1d1 Ubash3a Zcchc4 Thap1 Fgf23 Klhl9 Nrbp1 Ctdsp1 Relb Prrx2 Eif2s2 Erc1 Rac3 Vwce Folr2
Cabp4 Prr9 Golgb1 Mkrn2 Ctrl Eya3 Pik3ap1 Ptx4 Snx9 Kcnj11 CCL3L3 Pilra Irf7 Kcne5 Ibsp Gpc2 Or4k5 Ppp1r3f Lats1 Mpzl2 Slain2 Etfb Ubxn2a Mrps11 P2ry10
Psmb9 Creb3l1 Pip4p2 Itgad Ube2l6 Ndufc1 Jkamp Clock Hormad1 Nus1 Bcl6b Krtcap3 S100a4 Slc7a7 Mrgprx1 Zswim5 Ggct Hacd1 Col4a5 Cdc26 Trim68 Dmbx1 Pus7l Uggt2 Scp2
Clec5a Mul1 Padi2 LOC102723899 Wdhd1 Gtse1 Krt84 C20ORF196 Mxd3 Klc4 Hivep1 Pir Tm9sf4 Dcun1d4 Pak4 Eif3k B3gnt5 Hat1 Spry4 Brf2 Tcf7l1 Nlrp9b Cdk2ap2 Tonsl Tstd2
Sass6 Ube2u Pdlim2 Cdx4 P2ry1 Ppih Ephb3 Apcs Stmn4 Ccdc120 Phf5a Zbtb7b Rbm27 Rgs9bp Paqr8 Adamtsl4 Agtrap Cst8 Psmg3 Cntn6 Hsd11b2 Myc Aifm1 Coxfa4l2 Pals2
Gpr183 Lmod2 Rhoj Mmp3 Mcm5 Styxl1 Klhl1 Tektl1 Elmod2 Rab33a Bach2 Hao1 Ythdf2 Epyc Rprd1b Pld5 Chrna9 Myf5 Hus1 Pym1 Sdsl Zbtb8os Pudp Nt5c1a C16ORF13
Pstk Serpinb7 Adad2 Eml3 Dlgap5 Kdm2b Mapkap1 Rasip1 Sfrp2 Rgmb Nrf1 Prmt7 C2ORF88 Gjb6 Pdcd2l Gldn Ca5a Ttn Oxa1l Pias3 Mrpl18 Uap1l1 Vwa5a Raf1 Prodh2
Lpcat1 Pcdhac1 Ctif Pacsin3 Myh13 Rd3 Kremen2 Smarcd2 Adcy8 Cebpg Minpp1 Coq3 Srprb Golph3 Pappa2 Prdx1 G6pdx Nos2 Lrrc47 Cetn3 Wfikkn1 Casp9 Fancc Zfp30 Ufsp2
Kat5 CYP4F2 Or52b4 Gimap1-gimap5 Senp5 Cpne1 Fyttd1 Pou2f3 Fcrla Sftpc Etfdh Stambpl1 Edem1 Samd10 Rtn4ip1 Bmpr1b Gys1 C1ORF174 C15ORF27 Hoxb6 Ppp1r14d Fam170b Angptl6 Ermp1 Slc2a2
Mcc Rpp30 Zfp579 C1ql4 Vars1 Lsm5 Actr5 C17ORF53 Uba7 C10ORF32 Atpaf2 Pm20d2 Reg3g Cox7b Rab38 Myb Dact1 Chst7 Igf1r Fam78b Nkd1 Chsy1 Lrrc63 Lrrc3c Timm10
Fam163a Or10q1 Acad11 Gba1 Impdh1 Ttll12 Trip11 Slc67a2 Pla2r1 P2rx2 Shcbp1 C2ORF49 Tespa1 Klf15 Cyb5d1 Abt1 Layn Fmo3 Cd300lg REG1A Tubgcp6 Nkiras2 Slc25a39 Rnf144a Ccne2
Epo Pkd2l1 Fmnl3 Tmem169 TAS2R7 Bend5 Ube2e2 SERHL2 Tpcn2 Bsnd Rspo1 Ighmbp2 Plek Rpl3l Sall4 Trip6 Slc38a5 Cdr2l Crygn C2ORF44 Ankle1 Kbtbd12 Kcnip4 Kcnj8 Sowahb
C16ORF72 Tmem89 Chchd1 Mier1 Mkrn3 Klk6 Tnni3 Kdm4d C10ORF88 Prdm14 Slc11a2 C9ORF41
